C1orf122 (Homo sapiens): relations recorded in curated interaction databases

C1orf122 interacts with ARPC1B (BioGRID) [PMID 36380368]; BRD2 (BioGRID) [PMID 30554943]; INSYN1 (BioGRID) [PMID 33961781]; LURAP1 (BioGRID) [PMID 33961781]; MRPL12 (IntAct/BioGRID) [PMID 28514442, 33961781]; NLGN3 (IntAct/BioGRID) [PMID 25464930]; RABEP2 (BioGRID) [PMID 33961781]; RBBP7 (IntAct/BioGRID) [PMID 26186194, 28514442, 33961781]; SGF29 (IntAct/BioGRID) [PMID 26186194, 28514442, 33961781]; SNAP29 (IntAct/BioGRID) [PMID 26186194, 28514442, 33961781]; SNX2 (BioGRID) [PMID 21988832]; STAU1 (BioGRID) [PMID 36232890]; TRAF2 (IntAct/BioGRID) [PMID 30561431]; TXLNA (IntAct/BioGRID) [PMID 28514442, 33961781]; TXLNB (IntAct/BioGRID) [PMID 28514442, 33961781].